positive regulation of excitatory postsynaptic potential
Gallus gallus, Gene Ontology annotations

Any process that enhances the establishment or increases the extent of the excitatory postsynaptic potential (EPSP) which is a temporary increase in postsynaptic potential due to the flow of positively charged ions into the postsynaptic cell. The flow of ions that causes an EPSP is an excitatory postsynaptic current (EPSC) and makes it easier for the neuron to fire an action potential.

Identifier: GO:2000463
Synonyms: positive regulation of excitatory post-synaptic membrane potential
Parent terms: is a positive regulation of signal transduction; is a modulation of excitatory postsynaptic potential
Regulates: positively regulates excitatory postsynaptic potential
Child terms with annotated genes: positive regulation of mini excitatory postsynaptic potential (1)
Aspect: biological process
Evidence codes: IEA electronic annotation

Genes annotated directly (3):
- STX1A (syntaxin 1A): involved in, IEA
- RELN (reelin): involved in, IEA
- CUX2 (cut like homeobox 2): involved in, IEA

Further genes annotated to more specific terms (1):
A0A8V0YDX3
